Organism: Mus musculus
Source: miEAA, miRWalk GO mature

microRNAs (10):
- mmu-miR-149-5p
- mmu-miR-26a-5p
- mmu-miR-136-5p
- mmu-miR-324-3p
- mmu-miR-362-5p
- mmu-miR-301b-3p
- mmu-miR-19b-3p
- mmu-miR-340-5p
- mmu-miR-541-5p
- mmu-miR-140-5p

microRNA set: GO0004177 aminopeptidase activity
